Disease: Parkinson's disease 1
Species: Rattus norvegicus
Database: Alliance of Genome Resources disease annotations
Description: A late onset Parkinson's disease that has material basis in mutation in the SNCA gene, which encodes alpha-synuclein, on chromosome 4q22.1.
Identifier: DOID:0060367
Synonyms: atypical Parkinson's disease; atypical Parkinson disease; autosomal dominant Parkinson's disease; autosomal dominant Parkinson's disease 1; autosomal dominant Parkinson's disease 1, Lewy body; autosomal dominant Parkinson disease
Parent terms: is a autosomal dominant disease; is a late onset Parkinson's disease
Evidence codes: IEA electronic annotation

Associated genes (2):
- Faah (fatty acid amide hydrolase): implicated via orthology, IEA based on CG7900 (Dme)
- Snca (synuclein alpha): implicated via orthology, IEA based on SNCA (Hsa), Snca (Mmu)
